Set: diaphragm development (GO:0060539)
Species: Danio rerio
Database: FishEnrichr library GO Biological Process GeneRIF
Set type: genes linked to the term through PubMed papers that mention both

Genes (9):
lmx1bb, foxc1a, kirrel1b, 192346, nphs1, nphs2, ezra, pals1a, myo1cb
